Gene set: pyruvate metabolic process (GO:0006090)
Species: Caenorhabditis elegans
Database: WormEnrichr library GO Biological Process AutoRIF Predicted zscore
Set type: genes predicted for the term from their co-expression with genes already linked to it

Genes (200):
dop-2, xbx-5, bug-1, gpa-3, mvk-1, marc-5, sek-1, C44H9.5, Y44A6C.1, R05G6.10, dgk-5, ida-1, tsp-6, nhr-274, K03A11.5, mak-2, nhr-4, nca-2, unc-94, Y97E10AR.1, unc-2, mgl-2, DH11.5, H10E21.5, sipa-1,
mfsd-6, lpr-2, unc-26, ckk-1, T01D3.3, grk-1, klu-2, abts-3, nep-11, unc-16, snx-27, lin-59, F26F12.3, ckr-2, jnk-1, unc-18, ptp-3, dgk-3, unc-108, hif-1, pde-4, hda-4, gap-1, mgl-3, tpra-1,
M02E1.1, jph-1, tom-1, egl-8, wdr-23, F21D12.3, ncx-4, lin-14, jip-1, unk-1, F20D6.8, nhl-3, F32B5.7, aexr-3, R04E5.8, dmsr-1, pde-1, Y66D12A.24, M03C11.1, wdfy-3, plc-1, unc-103, nhr-120, unc-36, unc-10,
shl-1, rbf-1, Y54G2A.26, lgc-50, gbb-1, camt-1, tbc-8, unc-73, unc-13, F37A8.5, ZC443.3, K05F1.6, F32B5.6, nhr-157, T28B11.1, sma-9, fbxl-1, F28C1.3, mnk-1, syx-2, nhr-173, pmk-3, sem-4, pitp-1, saeg-1,
nhr-105, dlk-1, F58D5.5, W06H8.6, ubc-8, aat-5, tpa-1, dop-5, trp-2, dmsr-8, gpcp-1, sup-37, gar-3, R02F11.2, ncr-1, nssp-70, cnb-1, K02A6.3, eat-4, kcc-2, let-756, rgs-6, unc-79, nhr-40, bam-2,
pkc-1, daf-4, Y41D4A.7, pdfr-1, daf-5, trk-1, qui-1, K10C3.4, daf-19, nrx-1, T01E8.1, gpa-7, egl-10, ist-1, hlh-30, T13H5.1, daf-1, unc-14, amt-3, unc-80, ilcr-1, cpna-5, miz-1, T07F12.4, twk-2,
aex-3, twk-7, ppm-2, exp-2, Y105C5A.15, spv-1, nhr-100, exc-5, ztf-17, nhr-88, ipla-2, crim-1, pde-3, T12A7.2, Y43F8C.3, unc-7, nhr-19, nhr-20, dyn-1, vhp-1, glb-24, C46H11.10, pef-1, F46G10.2, K09F5.6,
nep-26, olrn-1, mig-38, aakg-4, seb-3, R06C1.6, tax-6, zfp-1, ptl-1, tps-1, kvs-3, mpz-1, mfb-1, fbxa-24, F10E7.9, nhr-6, unc-9, nhr-1, F33G12.6, ndrr-2, F07H5.4, atln-2, nhr-138, mef-2, nhr-21
